GO term: S-adenosylmethionine-dependent methyltransferase activity
Species: Mus musculus
Database: Gene Ontology annotations
Description: Catalysis of the transfer of a methyl group from S-adenosyl-L-methionine to a substrate.
Identifier: GO:0008757
Synonyms: S-adenosyl methionine-dependent methyltransferase activity; SAM-dependent methyltransferase activity
Parent terms: is a methyltransferase activity
Child terms with annotated genes: phosphatidyl-N-methylethanolamine N-methyltransferase activity (1); DNA (cytosine-5-)-methyltransferase activity (4); diphthine synthase activity (1); phenylethanolamine N-methyltransferase activity (1); phosphatidylethanolamine N-methyltransferase activity (1); protein C-terminal S-isoprenylcysteine carboxyl O-methyltransferase activity (1); protein-L-isoaspartate (D-aspartate) O-methyltransferase activity (3); thioether S-methyltransferase activity (1); nicotinamide N-methyltransferase activity (1); thiopurine S-methyltransferase activity (1); mRNA methyltransferase activity (13); rRNA methyltransferase activity (23); S-adenosylmethionine-homocysteine S-methyltransferase activity (1); protein-glutamate O-methyltransferase activity (1); site-specific DNA-methyltransferase (adenine-specific) activity (2); polyprenyldihydroxybenzoate methyltransferase activity (1); catechol O-methyltransferase activity (2); arginine N-methyltransferase activity (12); lysine N-methyltransferase activity (61); tRNA (guanine) methyltransferase activity (12); tRNA (adenine) methyltransferase activity (4); tRNA (cytidine) methyltransferase activity (10); acetylserotonin O-methyltransferase activity (1); glycine N-methyltransferase activity (1); protein-L-histidine N-tele-methyltransferase activity (2); protein C-terminal leucine carboxyl O-methyltransferase activity (1); thiol S-methyltransferase activity (3); tRNA (uracil(54)-C5)-methyltransferase activity, S-adenosyl methionine-dependent (2); guanidinoacetate N-methyltransferase activity (1); carnosine N-methyltransferase activity (1); amine N-methyltransferase activity (1); arsenite methyltransferase activity (2); protein-glutamine N-methyltransferase activity (4); histamine N-methyltransferase activity (1); 3-demethylubiquinol 3-O-methyltransferase activity (1); RNA cap trimethylguanosine synthase activity (1); N-terminal protein N-methyltransferase activity (2); protein-cysteine methyltransferase activity (2); protein-L-histidine N-pros-methyltransferase activity (2); 3-demethylubiquinone 3-O-methyltransferase activity (1); diphthine methyl ester synthase activity (1); RNA 5'-gamma-phosphate methyltransferase activity (1)
Aspect: molecular function
Evidence codes: IBA biological aspect of ancestor; IEA electronic annotation; IMP mutant phenotype; ISO sequence orthology; ISS sequence or structural similarity

Genes annotated directly (10):
- Prmt7 (protein arginine N-methyltransferase 7): enables, ISS; IEA; ISO
- Dcph1 (damage control phosphatase 1): enables, ISS; ISO
- Comtd1 (catechol-O-methyltransferase domain containing 1): enables, IBA
- Prmt8 (protein arginine N-methyltransferase 8): enables, ISS; IEA; ISO
- Pemt (phosphatidylethanolamine N-methyltransferase): enables, IMP (occurs in liver) PMID:25667419; IEA; ISO
- Mepce (methylphosphate capping enzyme): enables, ISS; IEA; ISO
- Tmt1b (thiol methyltransferase 1B): enables, IEA; ISO
- Hemk2 (HemK methyltransferase 2, ETF1 glutamine and histone H4 lysine): enables, IBA
- Carnmt1 (carnosine N-methyltransferase 1): enables, IEA; ISS; ISO
- Suv39h1 (suppressor of variegation 3-9 1): enables, IEA; ISO

Genes annotated directly: enables, IEA (23):
- Mettl8 (methyltransferase 8, methylcytidine)
- Ftsj1 (FtsJ RNA 2'-O-methyltransferase 1)
- Tpmt (thiopurine methyltransferase)
- Mettl14 (methyltransferase 14, N6-adenosine-methyltransferase subunit)
- Tmt1a (thiol methyltransferase 1A1)
- Inmt (indolethylamine N-methyltransferase)
- Nsun4 (NOL1/NOP2/Sun domain family, member 4)
- Nop2 (NOP2 nucleolar protein)
- Ndufaf5 (NADH:ubiquinone oxidoreductase complex assembly factor 5)
- Eef1akmt4 (EEF1A lysine methyltransferase 4)
- Zcchc4 (zinc finger, CCHC domain containing 4)
- Nsun3 (NOL1/NOP2/Sun domain family member 3)
- Mettl4 (methyltransferase 4, N6-adenosine)
- Alkbh8 (alkB homolog 8, tRNA methyltransferase)
- Nnmt (nicotinamide N-methyltransferase)
- Tmt1a3 (thiol methyltransferase 1A3)
- Mettl5 (methyltransferase 5, N6-adenosine)
- Trmt11 (tRNA methyltransferase 11)
- Hemk1 (HemK methyltransferase family member 1)
- Bud23 (BUD23, rRNA methyltransferase and ribosome maturation factor)
- Trmt9b (tRNA methyltransferase 9B)
- Thumpd3 (THUMP domain containing 3)
- Eef1akmt1 (EEF1A alpha lysine methyltransferase 1)

Genes annotated directly: enables, ISO (4):
- Pcmt1 (protein-L-isoaspartate (D-aspartate) O-methyltransferase 1)
- Gamt (guanidinoacetate methyltransferase)
- Asmt (acetylserotonin O-methyltransferase)
- Gnmt (glycine N-methyltransferase)

Shown not to apply (2):
- Dcph1 : enables, ISS
- Pcmtd1 (protein-L-isoaspartate (D-aspartate) O-methyltransferase domain containing 1)

Further genes annotated to more specific terms (127):
- Antkmt (adenine nucleotide translocase lysine methyltransferase)
- As3mt (arsenite methyltransferase)
- Ash1l (ASH1 like histone lysine methyltransferase)
- Ash2l (ASH2 like histone lysine methyltransferase complex subunit)
- Atpsckmt (ATP synthase C subunit lysine N-methyltransferase)
- Bhmt2 (betaine-homocysteine methyltransferase 2)
- Camkmt (calmodulin-lysine N-methyltransferase)
- Carm1 (coactivator-associated arginine methyltransferase 1)
- Comt (catechol-O-methyltransferase)
- Coq3 (coenzyme Q3 methyltransferase)
- Dimt1 (DIM1 rRNA methyltransferase and ribosome maturation factor)
- Dnmt1 (DNA methyltransferase 1)
- Dnmt3a (DNA methyltransferase 3A)
- Dnmt3b (DNA methyltransferase 3B)
- Dnmt3c (DNA methyltransferase 3C)
- Dot1l (DOT1 like histone lysine methyltransferase)
- Dph5 (diphthamide biosynthesis 5)
- Eef1akmt2 (EEF1A lysine methyltransferase 2)
- Eef1akmt3 (EEF1A lysine methyltransferase 3)
- Eef2kmt (eukaryotic elongation factor 2 lysine methyltransferase)
- Ehmt1 (euchromatic histone methyltransferase 1)
- Ehmt2 (euchromatic histone lysine N-methyltransferase 2)
- Emg1 (EMG1 N1-specific pseudouridine methyltransferase)
- Etfbkmt (electron transfer flavoprotein beta subunit lysine methyltransferase)
- Ezh1 (enhancer of zeste 1 polycomb repressive complex 2 subunit)
- Ezh2 (enhancer of zeste 2 polycomb repressive complex 2 subunit)
- Fbl (fibrillarin)
- Fbll1 (fibrillarin-like 1)
- Fbxo11 (F-box protein 11)
- Fdxacb1 (ferredoxin-fold anticodon binding domain containing 1)
- Ftsj3 (FtsJ RNA 2'-O-methyltransferase 3)
- Hnmt (histamine N-methyltransferase)
- Hpd (4-hydroxyphenylpyruvic acid dioxygenase)
- Icmt (isoprenylcysteine carboxyl methyltransferase)
- Jarid2 (jumonji and AT-rich interaction domain containing 2)
- Kmt2a (lysine (K)-specific methyltransferase 2A)
- Kmt2b (lysine (K)-specific methyltransferase 2B)
- Kmt2c (lysine (K)-specific methyltransferase 2C)
- Kmt2d (lysine (K)-specific methyltransferase 2D)
- Kmt2e (lysine (K)-specific methyltransferase 2E)
- Kmt5a (lysine methyltransferase 5A)
- Kmt5b (lysine methyltransferase 5B)
- Kmt5c (lysine methyltransferase 5C)
- Lcmt1 (leucine carboxyl methyltransferase 1)
- Mecom (MDS1 and EVI1 complex locus)
- Mettl1 (methyltransferase 1, tRNA methylguanosine)
- Mettl13 (methyltransferase 13, eEF1A lysine and N-terminal methyltransferase)
- Mettl15 (methyltransferase like 15)
- Mettl16 (methyltransferase 16, N6-methyladenosine)
- Mettl18 (methyltransferase like 18)
- Mettl2 (methyltransferase 2, methylcytidine)
- Mettl21a (methyltransferase 21A, HSPA lysine)
- Mettl21c (methyltransferase 21C, AARS1 lysine)
- Mettl22 (methyltransferase 22, Kin17 lysine)
- Mettl23 (methyltransferase like 23)
- Mettl3 (methyltransferase 3, N6-adenosine-methyltransferase complex catalytic subunit)
- Mettl6 (methyltransferase 6, methylcytidine)
- Mettl9 (methyltransferase like 9)
- Mrm1 (mitochondrial rRNA methyltransferase 1)
- Mrm2 (mitochondrial rRNA methyltransferase 2)
- Mrm3 (mitochondrial rRNA methyltransferase 3)
- Ndufaf7 (NADH:ubiquinone oxidoreductase complex assembly factor 7)
- Nsd1 (nuclear receptor-binding SET-domain protein 1)
- Nsd2 (nuclear receptor binding SET domain protein 2)
- Nsd3 (nuclear receptor binding SET domain protein 3)
- Nsun2 (NOL1/NOP2/Sun domain family member 2)
- Nsun5 (NOL1/NOP2/Sun domain family, member 5)
- Nsun6 (NOL1/NOP2/Sun domain family member 6)
- Ntmt1 (N-terminal Xaa-Pro-Lys N-methyltransferase 1)
- Ntmt2 (N-terminal Xaa-Pro-Lys N-methyltransferase 2)
- Pcif1 (phosphorylated CTD interacting factor 1)
- Pcmtd1 (protein-L-isoaspartate (D-aspartate) O-methyltransferase domain containing 1)
- Pcmtd2 (protein-L-isoaspartate (D-aspartate) O-methyltransferase domain containing 2)
- Pnmt (phenylethanolamine-N-methyltransferase)
- Prdm16 (PR domain containing 16)
- Prdm2 (PR domain containing 2, with ZNF domain)
- Prdm6 (PR domain containing 6)
- Prdm8 (PR domain containing 8)
- Prdm9 (PR domain containing 9)
- Prmt1 (protein arginine N-methyltransferase 1)
- Prmt2 (protein arginine N-methyltransferase 2)
- Prmt3 (protein arginine N-methyltransferase 3)
- Prmt5 (protein arginine N-methyltransferase 5)
- Prmt6 (protein arginine N-methyltransferase 6)
- Prmt9 (protein arginine methyltransferase 9)
- Rnmt (RNA (guanine-7-) methyltransferase)
- Rrp8 (ribosomal RNA processing 8)
- Setbp1 (SET binding protein 1)
- Setd1a (SET domain containing 1A)
- Setd1b (SET domain containing 1B)
- Setd2 (SET domain containing 2)
- Setd3 (SET domain containing 3)
- Setd4 (SET domain containing 4)
- Setd5 (SET domain containing 5)
- Setd6 (SET domain containing 6)
- Setd7 (SET domain containing (lysine methyltransferase) 7)
- Setdb1 (SET domain, bifurcated 1)
- Setdb2 (SET domain, bifurcated 2)
- Setmar (SET domain without mariner transposase fusion)
- Smyd1 (SET and MYND domain containing 1)
- Smyd2 (SET and MYND domain containing 2)
- Smyd3 (SET and MYND domain containing 3)
- Smyd4 (SET and MYND domain containing 4)
- Smyd5 (SET and MYND domain containing 5)
- Spout1 (SPOUT domain containing methyltransferase 1)
- Suv39h2 (suppressor of variegation 3-9 2)
- Tarbp1 (TAR RNA binding protein 1)
- Tfb1m (transcription factor B1, mitochondrial)
- Tfb2m (transcription factor B2, mitochondrial)
- Tgs1 (trimethylguanosine synthase 1)
- Thumpd2 (THUMP domain containing 2)
- Tomt (transmembrane O-methyltransferase)
- Trdmt1 (tRNA aspartic acid methyltransferase 1)
- Trmo (tRNA methyltransferase O)
- Trmt1 (tRNA methyltransferase 1)
- Trmt10a (tRNA methyltransferase 10A)
- Trmt10b (tRNA methyltransferase 10B)
- Trmt10c (tRNA methyltransferase 10C, mitochondrial RNase P subunit)
- Trmt13 (tRNA methyltransferase 13)
- Trmt1l (tRNA methyltransferase 1 like)
- Trmt2a (TRM2 tRNA methyltransferase 2A)
- Trmt2b (TRM2 tRNA methyltransferase 2B)
- Trmt5 (TRM5 tRNA methyltransferase 5)
- Trmt61a (tRNA methyltransferase 61A)
- Trp53bp1 (transformation related protein 53 binding protein 1)
- Vcpkmt (valosin containing protein lysine (K) methyltransferase)
- Wdr5 (WD repeat domain 5)
